Organism: Mus musculus
Source: miEAA, GO Annotations indirect mature

microRNAs (64):
mmu-miR-101a-3p mmu-miR-101b-3p mmu-miR-10a-5p mmu-miR-10b-5p mmu-miR-1195 mmu-miR-1199-5p mmu-miR-125a-5p mmu-miR-125b-5p mmu-miR-139-5p mmu-miR-144-3p mmu-miR-15a-5p mmu-miR-1955-5p mmu-miR-1b-5p mmu-miR-218-5p mmu-miR-24-3p mmu-miR-290a-5p mmu-miR-292a-5p mmu-miR-297b-3p mmu-miR-298-5p mmu-miR-3082-5p mmu-miR-3084-3p mmu-miR-3087-3p mmu-miR-3089-5p mmu-miR-3090-3p mmu-miR-3099-3p
mmu-miR-3110-5p mmu-miR-329-3p mmu-miR-339-5p mmu-miR-342-3p mmu-miR-3470a mmu-miR-3470b mmu-miR-3475-3p mmu-miR-34b-5p mmu-miR-351-5p mmu-miR-362-3p mmu-miR-363-5p mmu-miR-377-3p mmu-miR-466a-3p mmu-miR-466b-3p mmu-miR-466c-3p mmu-miR-466d-3p mmu-miR-466e-3p mmu-miR-466f-3p mmu-miR-466h-3p mmu-miR-466i-3p mmu-miR-466m-3p mmu-miR-466o-3p mmu-miR-466p-3p mmu-miR-467g mmu-miR-504-5p
mmu-miR-505-5p mmu-miR-5114 mmu-miR-5119 mmu-miR-5125 mmu-miR-5133 mmu-miR-5135 mmu-miR-665-3p mmu-miR-690 mmu-miR-706 mmu-miR-709 mmu-miR-759 mmu-miR-804 mmu-miR-876-5p mmu-miR-9-5p

microRNA set: axon cytoplasm (GO:1904115)
